GO term: phospholipid homeostasis
Species: Macaca mulatta
Database: Gene Ontology annotations
Description: Any process involved in the maintenance of an internal steady state of phospholipid within an organism or cell.
Identifier: GO:0055091
Parent terms: is a lipid homeostasis
Aspect: biological process
Evidence codes: IBA biological aspect of ancestor; IEA electronic annotation

Genes annotated directly: involved in, IBA; IEA (4):
ANGPTL3, CETP, TLCD1, TLCD2

Genes annotated directly: involved in, IEA (12):
FABP3, ABCB11, SLC25A46, ABCA1, OSBPL10, OSBPL11, APOA1, ABCA3, ABCG1, HNF4A, OSBPL9, LIPG
